# HNF4G (hepatocyte nuclear factor 4 gamma) (part 2 of 2)

Organism: Homo sapiens
Source: TFLink, small- and large-scale evidence

Targets, continued:
MORN4, MOV10, MPDZ, MPG, MPHOSPH10, MPHOSPH6, MPI, MPND, MPP1, MPPE1, MPRIP, MPST, MRAS, MRGBP, MRLN, MRM3, MROH1, MROH8, MRPL1, MRPL12, MRPL15, MRPL16, MRPL18, MRPL19, MRPL2,
MRPL20, MRPL21, MRPL28, MRPL3, MRPL30, MRPL33, MRPL36, MRPL38, MRPL39, MRPL40, MRPL42, MRPL44, MRPL46, MRPL55, MRPL58, MRPL9, MRPS11, MRPS15, MRPS16, MRPS17, MRPS18A, MRPS18B, MRPS2, MRPS21, MRPS22,
MRPS23, MRPS24, MRPS25, MRPS26, MRPS28, MRPS30, MRPS31, MRPS34, MRPS35, MS4A10, MSH3, MSH5, MSI2, MSL1, MSL2, MSLN, MSMO1, MSMP, MSRB2, MST1, MSX1, MT1E, MT1F, MT1G, MT1H,
MT1X, MT2A, MTA1, MTA2, MTA3, MTAP, MTARC1, MTARC2, MTBP, MTCH1, MTCL2, MTERF1, MTERF2, MTERF3, MTERF4, MTF2, MTFP1, MTFR1L, MTFR2, MTG2, MTHFD1L, MTHFD2, MTHFD2L, MTIF2, MTM1,
MTMR10, MTMR12, MTMR9, MTRF1L, MTRFR, MTRR, MTSS1, MTSS2, MTTP, MTUS1, MTX1, MTX2, MTX3, MUC13, MUC3A, MUL1, MUTYH, MVB12B, MVD, MVP, MX2, MXD3, MYADM, MYBPC1, MYCBP2,
MYCN, MYDGF, MYG1, MYH10, MYH7, MYL11, MYL12B, MYL5, MYL6, MYLIP, MYLK, MYO10, MYO15A, MYO15B, MYO19, MYO1A, MYO1B, MYO5B, MYO7A, MYOM3, MYORG, MYOT, MZF1, N4BP1, N4BP2,
N4BP2L1, NAA15, NAA20, NAA35, NAA38, NAA40, NAA50, NAA80, NAALADL1, NAB1, NAB2, NACA, NACC1, NACC2, NADK, NADK2, NAGA, NAGLU, NAGPA, NALF2, NANS, NAP1L4, NAPEPLD, NAPRT, NAT1,
NAT10, NAT2, NAT8, NATD1, NAV1, NAV2, NBEA, NBL1, NBPF19, NBR1, NCAM2, NCAPH, NCAPH2, NCBP2, NCBP2AS2, NCBP3, NCDN, NCEH1, NCMAP, NCOA2, NCOA3, NCOA4, NCOA5, NCOR1, NCOR2,
NCR3LG1, NCSTN, NDC1, NDE1, NDEL1, NDOR1, NDRG2, NDST1, NDST2, NDUFA10, NDUFA12, NDUFA6, NDUFA9, NDUFAB1, NDUFAF1, NDUFAF5, NDUFAF6, NDUFB10, NDUFB3, NDUFB6, NDUFB9, NDUFC2, NDUFC2-KCTD14, NDUFS1, NDUFS4,
NDUFS5, NDUFS6, NDUFS7, NECAB2, NECAB3, NECTIN2, NECTIN4, NEDD4, NEDD4L, NEDD8, NEDD8-MDP1, NEIL1, NEK11, NEK2, NEK9, NELFB, NELFCD, NELFE, NEMP1, NEMP2, NEU1, NEU4, NEURL2, NEURL3, NF1,
NFATC2, NFATC3, NFE2, NFE2L1, NFE2L2, NFIA, NFIB, NFIC, NFIL3, NFKB1, NFKB2, NFKBIA, NFKBIB, NFKBIZ, NFX1, NFXL1, NFYC, NGDN, NGEF, NGRN, NHEJ1, NHERF1, NHERF4, NHLRC2, NHLRC3,
NHP2, NHSL1, NHSL3, NIBAN1, NIBAN2, NID1, NIF3L1, NINJ1, NINL, NIPAL1, NIPSNAP1, NIT1, NIT2, NKAIN4, NKAP, NKD1, NKPD1, NKTR, NLGN2, NLK, NLN, NLRP14, NME1, NME2, NME3,
NMNAT1, NMT1, NMT2, NOC2L, NOC3L, NOC4L, NOCT, NOD1, NODAL, NOL10, NOL3, NOL6, NOL7, NOL9, NOM1, NOP16, NOP2, NOP58, NOP9, NOS1AP, NOS2, NOS3, NOSTRIN, NOTCH2NLA, NOVA1,
NOXA1, NOXO1, NPAS2, NPC1, NPC1L1, NPHP1, NPHP4, NPHS1, NPIPB2, NPLOC4, NPM3, NPNT, NPRL3, NPTN, NPTXR, NQO1, NQO2, NR0B2, NR1D1, NR1H2, NR1H3, NR1I2, NR1I3, NR2F1, NR2F2,
NR2F6, NR3C2, NR6A1, NRDE2, NRL, NRN1, NRN1L, NRP1, NRSN2, NRXN1, NRXN2, NSD2, NSL1, NSMCE1, NSMCE4A, NSMF, NSUN5, NSUN6, NT5C, NT5C1A, NT5C2, NT5DC1, NT5DC2, NT5DC3, NTAN1,
NTRK1, NUB1, NUBP2, NUCB2, NUCKS1, NUDC, NUDCD1, NUDT14, NUDT16, NUDT18, NUDT2, NUDT3, NUDT5, NUDT6, NUDT8, NUDT9, NUF2, NUFIP1, NUGGC, NUMB, NUP107, NUP153, NUP160, NUP188, NUP205,
NUP210, NUP214, NUP43, NUP54, NUP62, NUP88, NUP93, NUTF2, NXN, NXPH1, NYAP1, OAS1, OAS3, OAT, OAZ1, OAZ2, OAZ3, OBSL1, OCA2, OCEL1, OCIAD1, ODAD3, ODC1, OGA, OGFOD2,
OGFOD3, OGFR, OGFRL1, OGT, ONECUT2, OPA1, OPRL1, OR2F1, OR52K2, OR5B12, ORAI1, ORAI3, ORC2, ORM1, ORM2, ORMDL1, ORMDL3, OSBPL10, OSBPL11, OSBPL2, OSBPL3, OSBPL6, OSBPL7, OSCAR, OSER1,
OSGEP, OSGIN1, OSMR, OST4, OTC, OTOP2, OTOR, OTUB2, OTUD7B, OTULIN, OTULINL, OVCA2, OVOL2, P2RX7, P2RY2, P3H2, P3H4, P4HA2, P4HB, PA2G4, PAAF1, PAAT, PABPC1, PABPC4, PABPN1,
PACS2, PACSIN2, PADI1, PAFAH2, PAICS, PAK4, PALB2, PALM, PALM2AKAP2, PALM3, PALMD, PALS1, PANK1, PANK2, PANO1, PAOX, PAQR4, PAQR7, PARD6A, PARD6B, PARL, PARN, PARP10, PARP3, PARP4,
PATL2, PATZ1, PAWR, PAX6, PAXIP1, PBX2, PC, PCBD1, PCBD2, PCBP1, PCBP4, PCCB, PCDH1, PCDH12, PCDH9, PCDHA8, PCDHB6, PCGF2, PCGF3, PCGF5, PCID2, PCK1, PCK2, PCLAF, PCNA,
PCNT, PCNX2, PCNX3, PCNX4, PCOLCE, PCSK1N, PCSK4, PCSK9, PCYT1A, PCYT1B, PDCD4, PDCD6, PDE11A, PDE1B, PDE4A, PDE4C, PDE4D, PDE6D, PDE7A, PDE7B, PDE8A, PDE9A, PDF, PDGFB, PDGFC,
PDGFRB, PDHA1, PDIA3, PDK4, PDLIM1, PDLIM2, PDLIM5, PDLIM7, PDPK1, PDRG1, PDS5B, PDSS1, PDSS2, PDX1, PDZD7, PDZD9, PDZK1, PDZK1IP1, PEAK3, PEBP1, PEBP4, PECAM1, PECR, PEF1, PEG10,
PELO, PEMT, PEPD, PER1, PER2, PERCC1, PERP, PET117, PEX10, PEX11A, PEX11G, PEX13, PEX16, PEX3, PEX39, PEX6, PFAS, PFDN1, PFDN2, PFDN4, PFKFB1, PFKL, PFKM, PFN1, PFN4,
PGAP1, PGAP2, PGBD1, PGC, PGCKA1, PGF, PGGT1B, PGK1, PGLYRP2, PGM1, PGPEP1, PGS1, PHACTR2, PHACTR4, PHAF1, PHC1, PHF1, PHF10, PHF12, PHF13, PHF14, PHF19, PHF20, PHF20L1, PHF3,
PHF5A, PHF7, PHF8, PHGR1, PHKA2, PHKB, PHLDA1, PHLDB1, PHLDB2, PHPT1, PHRF1, PHTF2, PHYH, PHYHD1, PIAS1, PIAS4, PIDD1, PIEZO1, PIF1, PIGL, PIGU, PIGY, PIH1D1, PIK3AP1, PIK3CA,
PIK3CB, PIK3R1, PIK3R2, PIKFYVE, PIM1, PIM3, PIN4, PINK1, PINLYP, PIP4K2B, PIP4K2C, PIP4P1, PIP4P2, PIP5K1A, PIPOX, PITPNA, PITPNM2, PITX2, PJA2, PJVK, PKD2, PKDCC, PKIB, PKIG, PKLR,
PKMYT1, PKP2, PKP4, PLA2G12B, PLA2G2A, PLA2G2E, PLA2G4E, PLA2G7, PLAAT5, PLAC9, PLAG1, PLAGL1, PLAGL2, PLAT, PLAU, PLCB1, PLCB4, PLCD3, PLCG1, PLCH1, PLCXD1, PLD1, PLD2, PLEC, PLEKHA1,
PLEKHA3, PLEKHA5, PLEKHA6, PLEKHA7, PLEKHA8, PLEKHB1, PLEKHF2, PLEKHG2, PLEKHG4, PLEKHG5, PLEKHG6, PLEKHG7, PLEKHH3, PLEKHM3, PLG, PLIN1, PLIN2, PLK1, PLK2, PLK3, PLLP, PLOD2, PLOD3, PLPP2, PLPP7,
PLS1, PLSCR1, PLSCR4, PLVAP, PLXDC1, PLXNB1, PLXNB3, PM20D2, PMEL, PMM2, PMS2, PNCK, PNLIPRP1, PNLIPRP2, PNMT, PNN, PNPLA1, PNPLA2, PNPLA3, PNPLA7, PNPO, POC1A, POC1B, POFUT1, POFUT2,
POFUT3, POGLUT2, POGLUT3, POGZ, POLB, POLD4, POLDIP2, POLDIP3, POLE, POLG, POLG2, POLK, POLM, POLN, POLR1C, POLR1D, POLR1F, POLR1G, POLR1H, POLR2A, POLR2D, POLR2H, POLR2L, POLR3A, POLR3D,
POLR3E, POMGNT1, PON1, PON3, POP1, POP7, POPDC1, POR, PORCN, POT1, POU2AF1, POU6F1, PPARA, PPCDC, PPFIA3, PPFIBP2, PPIA, PPID, PPIG, PPIH, PPIL2, PPIL3, PPIL6, PPIP5K2, PPL,
PPM1D, PPM1G, PPP1CB, PPP1CC, PPP1R12B, PPP1R12C, PPP1R13B, PPP1R14B, PPP1R15A, PPP1R15B, PPP1R16A, PPP1R21, PPP1R3C, PPP1R3D, PPP1R3G, PPP1R9B, PPP2CA, PPP2CB, PPP2R2A, PPP2R5A, PPP2R5B, PPP2R5E, PPP3CB, PPP4R1, PPP4R3A,
PPP4R3B, PPP6C, PPP6R1, PPP6R3, PPRC1, PPT2, PPTC7, PRADC1, PRAG1, PRAME, PRAP1, PRCC, PRDM1, PRDM10, PRDM11, PRDM16, PRDM4, PRDX1, PRDX2, PRELID2, PRG4, PRICKLE2, PRICKLE4, PRIM1, PRIMPOL,
PRKAB2, PRKACA, PRKACB, PRKAR1A, PRKAR1B, PRKAR2A, PRKAR2B, PRKCD, PRKCE, PRKCH, PRKCSH, PRKCZ, PRKDC, PRKN, PRLR, PRM3, PRMT2IP, PRMT5, PRMT7, PRMT9, PRND, PROC, PRODH2, PROS1, PROSER1,
PROSER2, PROX1, PROZ, PRP4K, PRPF18, PRPF19, PRPF38B, PRPF4, PRPF40B, PRPF8, PRPSAP1, PRPSAP2, PRR11, PRR13, PRR14, PRR14L, PRR15, PRR18, PRR3, PRR35, PRRC1, PRRC2B, PRRC2C, PRRG4, PRRT1,
PRRT1B, PRRT2, PRSS2, PRSS21, PRSS27, PRSS36, PRTG, PRUNE1, PRXL2A, PRXL2B, PSAPL1, PSAT1, PSCA, PSD, PSD4, PSG9, PSKH1, PSMA3, PSMA5, PSMA7, PSMB1, PSMB3, PSMB4, PSMB7, PSMC2,
PSMC3, PSMD13, PSMD14, PSMD3, PSMD4, PSMD5, PSMD7, PSMD9, PSME2, PSME3, PSME3IP1, PSMF1, PSTPIP1, PTBP1, PTBP2, PTCD1, PTDSS1, PTDSS2, PTEN, PTGDR2, PTGES3, PTGR2, PTK2, PTK2B, PTK6,
PTMA, PTMS, PTP4A1, PTP4A2, PTP4A3, PTPA, PTPN12, PTPN18, PTPN21, PTPN23, PTPN3, PTPN7, PTPN9, PTPRF, PTPRG, PTPRH, PTPRK, PTPRM, PTPRS, PTPRU, PTS, PTTG2, PUF60, PUM2, PURA,
PUS1, PUS10, PUSL1, PVR, PWP1, PWWP2B, PWWP3A, PXK, PXMP2, PXMP4, PXT1, PXYLP1, PYGL, PYROXD1, PYURF, PYY, QDPR, QKI, QNG1, QRICH1, QSER1, QSOX2, QTRT1, R3HDM2, RAB11B,
RAB11FIP1, RAB11FIP2, RAB11FIP3, RAB11FIP4, RAB11FIP5, RAB12, RAB17, RAB1A, RAB23, RAB24, RAB26, RAB2B, RAB30, RAB31, RAB32, RAB36, RAB37, RAB3GAP2, RAB42, RAB43, RAB5A, RAB5B, RAB5IF, RAB8B, RABEP2,
RABEPK, RABGGTA, RABGGTB, RABL2B, RABL6, RAC1, RAD18, RAD23A, RAD51, RAD52, RAD54L, RAD9A, RADX, RAI1, RALB, RALGPS2, RANBP1, RANBP10, RANBP17, RANBP2, RANBP9, RANGAP1, RAP1GAP, RAP1GAP2, RAP2A,
RAP2B, RAP2C, RAPGEF3, RAPGEF6, RAPGEFL1, RAPH1, RARA, RASA1, RASGRF1, RASGRF2, RASGRP2, RASL10B, RASSF10, RASSF4, RASSF8, RAVER1, RB1, RBBP4, RBBP5, RBBP7, RBBP8, RBBP8NL, RBBP9, RBFOX2, RBIS,
RBKS, RBL1, RBM12, RBM14, RBM15, RBM23, RBM25, RBM27, RBM28, RBM33, RBM38, RBM39, RBM41, RBM42, RBM45, RBM47, RBM8A, RBMS1, RBMS2, RBMX2, RBMXL1, RBP2, RBP4, RBP5, RBPJ,
RBSN, RBX1, RCAN1, RCC1, RCCD1, RCL1, RCN1, RCOR1, RCOR2, RCOR3, RDH14, RDH5, RDX, RECK, RECQL5, REEP4, REG4, REL, RELA, RELN, REN, REP15, REPIN1, REPS1, RER1,
RERE, RESF1, RETSAT, REV1, REV3L, REXO4, REXO5, RFC1, RFC2, RFC3, RFC5, RFESD, RFFL, RFK, RFLNA, RFLNB, RFPL2, RFTN1, RFX1, RFX3, RFX7, RGL2, RGMB, RGN, RGP1,
RGR, RGS10, RGS12, RGS3, RGS5, RGS9BP, RHBDF1, RHBG, RHCE, RHEX, RHOB, RHOBTB2, RHOC, RHOH, RHOT2, RIBC1, RIDA, RIF1, RILPL1, RIMS1, RIN1, RIN2, RING1, RINL, RIPK1,
RIPK3, RIPK4, RITA1, RLF, RMC1, RMDN1, RMDN2, RMDN3, RMI1, RMND1, RNASE12, RNASE2, RNASE4, RNASE8, RNASEH1, RNASET2, RND1, RNF11, RNF111, RNF114, RNF121, RNF123, RNF126, RNF128, RNF13,
RNF130, RNF141, RNF144B, RNF149, RNF151, RNF166, RNF170, RNF181, RNF183, RNF185, RNF186, RNF19A, RNF19B, RNF208, RNF213, RNF215, RNF216, RNF220, RNF224, RNF24, RNF26, RNF31, RNF34, RNF43, RNF5,
RNGTT, RNMT, RNPEP, RNPS1, RO60, ROCK2, RORA, RP1, RPGRIP1L, RPH3AL, RPIA, RPL10A, RPL12, RPL13, RPL13A, RPL15, RPL19, RPL23, RPL26, RPL27, RPL27A, RPL28, RPL29, RPL3, RPL34,
RPL35, RPL36AL, RPL37, RPL3L, RPL41, RPL5, RPL7A, RPP25, RPP38, RPP40, RPRD1B, RPS12, RPS15, RPS16, RPS17, RPS18, RPS19BP1, RPS2, RPS20, RPS26, RPS27, RPS3, RPS3A, RPS4X, RPS5,
RPS6, RPS6KA1, RPS6KA4, RPS6KB1, RPS6KB2, RPS7, RPTOR, RPUSD2, RPUSD4, RRAGA, RRAGC, RRAGD, RRAS, RRAS2, RRBP1, RREB1, RRM1, RRM2, RRM2B, RRP1, RRP12, RRP15, RRP7A, RRP8, RRP9,
RSAD1, RSL1D1, RSPH14, RSRP1, RTBDN, RTCB, RTEL1-TNFRSF6B, RTF2, RTKN, RTL10, RTN4, RTN4RL2, RTRAF, RTTN, RUFY2, RUFY3, RUSC2, RUVBL1, RUVBL2, RWDD1, RWDD3, RXRB, RYBP, S100A10, S100A11,
S100A13, S100A16, S100P, S100PBP, S1PR3, S1PR4, SAA4, SACK1C, SACK1D, SACK1G, SACK1H, SAE1, SAFB2, SALL1, SALL2, SAMD11, SAMD14, SAMD15, SAMD4A, SAMD4B, SAMHD1, SAP18, SAP30, SAP30BP, SAP30L,
SARDH, SAT1, SAT2, SAV1, SAXO1, SCAF1, SCAF11, SCAF4, SCAMP1, SCAMP4, SCAMP5, SCAP, SCAPER, SCARA3, SCARA5, SCD, SCFD2, SCGB1D2, SCLY, SCMH1, SCML1, SCML2, SCN9A, SCNN1A, SCNN1D,
SCO1, SCO2, SCP2, SCRIB, SCRN1, SCRN2, SCRN3, SCT, SCTR, SCUBE1, SCYGR3, SCYGR4, SCYL1, SDAD1, SDC1, SDC4, SDE2, SDHAF1, SDHAF3, SDK1, SDR39U1, SDR42E2, SDSL, SEC11A, SEC13,
SEC14L1, SEC14L2, SEC14L5, SEC16B, SEC22B, SEC23A, SEC24A, SEC24C, SEC61A2, SEC63, SECISBP2, SECTM1, SEH1L, SEL1L, SELE, SELENBP1, SELENOF, SELENOP, SELENOS, SEMA3B, SEMA3C, SEMA3E, SEMA3G, SEMA4B, SEMA4C,
SEMA4G, SEMA6A, SEMA6B, SEMA6C, SENP1, SENP3, SENP7, SEPHS1, SEPHS2, SEPSECS, SEPTIN10, SEPTIN11, SEPTIN8, SEPTIN9, SERBP1, SERF2, SERGEF, SERINC4, SERINC5, SERPINA1, SERPINA10, SERPINA11, SERPINA12, SERPINA3, SERPINA4,
SERPINA5, SERPINA7, SERPINA9, SERPINB1, SERPINB6, SERPINB9, SERPINC1, SERPIND1, SERPINE1, SERPINF1, SERPINF2, SERTAD1, SERTAD2, SESN1, SESTD1, SETBP1, SETD2, SETD5, SETD6, SETD7, SETX, SEZ6, SEZ6L2, SF1, SF3A1,
SF3A2, SF3A3, SF3B1, SF3B2, SF3B6, SFI1, SFPQ, SFRP1, SFRP5, SFT2D1, SFXN1, SFXN3, SGK1, SGK2, SGK3, SGMS1, SGO2, SGPL1, SGSM1, SGTA, SH2B1, SH2D5, SH2D6, SH3BGRL2, SH3BP2,
SH3BP5L, SH3D19, SH3GL1, SH3GLB1, SH3GLB2, SH3KBP1, SH3PXD2A, SH3PXD2B, SH3YL1, SHANK2, SHARPIN, SHBG, SHC2, SHD, SHFL, SHH, SHISA5, SHLD2, SHMT1, SHOC2, SHPK, SHPRH, SHROOM1, SHROOM3, SHTN1,
SI, SIAH2, SIDT2, SIGIRR, SIK2, SIK3, SIL1, SIPA1, SIPA1L1, SIRAL2, SIRPA, SIRT1, SIRT2, SIRT3, SIRT5, SIRT7, SIVA1, SIX1, SIX5, SKI, SKIC2, SKIDA1, SKIL, SKP1, SLA,
SLAIN2, SLC10A7, SLC11A2, SLC12A4, SLC12A5, SLC12A7, SLC13A3, SLC13A5, SLC15A2, SLC16A10, SLC16A3, SLC16A4, SLC16A5, SLC16A6, SLC17A1, SLC17A5, SLC17A9, SLC19A2, SLC19A3, SLC1A4, SLC20A1, SLC20A2, SLC22A10, SLC22A14, SLC22A23,
SLC22A3, SLC22A31, SLC22A4, SLC22A6, SLC22A9, SLC23A1, SLC23A3, SLC24A1, SLC25A1, SLC25A10, SLC25A12, SLC25A13, SLC25A15, SLC25A16, SLC25A18, SLC25A19, SLC25A25, SLC25A26, SLC25A28, SLC25A29, SLC25A30, SLC25A33, SLC25A34, SLC25A39, SLC25A4,
SLC25A40, SLC25A42, SLC25A43, SLC25A45, SLC25A47, SLC25A5, SLC25A51, SLC25A6, SLC26A1, SLC26A6, SLC27A4, SLC27A5, SLC28A1, SLC29A1, SLC2A14, SLC2A2, SLC2A4RG, SLC2A8, SLC2A9, SLC30A1, SLC30A10, SLC30A4, SLC30A7, SLC30A9, SLC31A1,
SLC31A2, SLC33A1, SLC33A2, SLC34A1, SLC34A3, SLC35A2, SLC35A3, SLC35A5, SLC35B1, SLC35D1, SLC35D2, SLC35E1, SLC35H1, SLC36A1, SLC38A10, SLC38A11, SLC38A2, SLC38A3, SLC38A5, SLC38A9, SLC39A11, SLC39A14, SLC39A3, SLC39A4, SLC39A5,
SLC39A6, SLC39A7, SLC3A2, SLC40A1, SLC43A1, SLC43A2, SLC44A1, SLC44A2, SLC44A4, SLC45A1, SLC45A4, SLC46A1, SLC47A1, SLC47A2, SLC48A1, SLC49A4, SLC4A1AP, SLC4A9, SLC50A1, SLC51B, SLC5A10, SLC5A11, SLC5A3, SLC5A8, SLC5A9,
SLC66A1, SLC67A1, SLC6A12, SLC6A13, SLC6A19, SLC6A2, SLC6A3, SLC6A8, SLC6A9, SLC7A1, SLC7A10, SLC7A5, SLC7A6, SLC7A6OS, SLC7A7, SLC7A9, SLC9A2, SLC9A5, SLC9A8, SLC9B1, SLC9D1, SLCO1B3, SLCO2A1, SLCO2B1, SLF1,
SLF2, SLIRP, SLITRK6, SLMAP, SLX4, SLX4IP, SLX9, SMAD3, SMAD6, SMAD7, SMAGP, SMAP1, SMARCA1, SMARCA2, SMARCA4, SMARCAD1, SMARCAL1, SMARCD2, SMC2, SMC3, SMC5, SMC6, SMCHD1, SMCO4, SMG5,
SMG6, SMG7, SMG8, SMIM1, SMIM12, SMIM14, SMIM15, SMIM22, SMIM24, SMIM31, SMLR1, SMO, SMOX, SMPD1, SMPD2, SMPDL3B, SMYD2, SMYD5, SNAI1, SNAI2, SNAI3, SNAP29, SNAP47, SNAPC2, SNAPC4,
SNAPIN, SND1, SNED1, SNORC, SNRK, SNRNP25, SNRNP70, SNRPA, SNRPA1, SNRPB, SNRPC, SNRPD3, SNRPE, SNRPF, SNTG1, SNUPN, SNX1, SNX15, SNX17, SNX25, SNX27, SNX29, SNX3, SNX30, SNX31,
SNX33, SNX5, SNX7, SOAT2, SOCS1, SOCS2, SOCS3, SOCS5, SOCS7, SOD1, SOD2, SORBS1, SORBS2, SORBS3, SORL1, SORT1, SOS1, SOS2, SOWAHA, SOWAHC, SOWAHD, SOX12, SOX18, SOX6, SOX9,
SP1, SP140, SP2, SP3, SP4, SP5, SP7, SPACA3, SPACA6, SPAG16, SPAG7, SPAG8, SPAG9, SPAST, SPATA1, SPATA2, SPATA20, SPATA33, SPATS2, SPATS2L, SPC25, SPCS1, SPCS2, SPCS3, SPECC1L,
SPEF2, SPESP1, SPG21, SPG7, SPHK1, SPHK2, SPIB, SPIDR, SPIN1, SPINDOC, SPINK13, SPINT3, SPNS2, SPOCK2, SPON2, SPOP, SPP2, SPPL2A, SPPL2B, SPPL3, SPR, SPRED2, SPRTN, SPRY1, SPRY2,
SPRY4, SPRYD3, SPRYD4, SPSB2, SPSB3, SPTAN1, SPTB, SQLE, SQSTM1, SRARP, SRC, SRCIN1, SRD5A3, SREBF2, SRF, SRFBP1, SRGAP1, SRM, SRP14, SRP54, SRPK1, SRRD, SRRM2, SRRM5, SRRT,
SRSF11, SRSF2, SRSF3, SRSF4, SRSF5, SRSF7, SRXN1, SS18L1, SSBP1, SSBP2, SSBP4, SSC4D, SSH2, SSNA1, SSR4, SSTR1, SSTR5, SSU72, SSUH2, ST14, ST3GAL1, ST3GAL2, ST3GAL4, ST3GAL6, ST6GAL1,
ST6GALNAC6, STAM2, STAP2, STAR, STARD10, STARD13, STARD3, STARD4, STARD5, STARD7, STAT1, STAT3, STAT5B, STAU1, STC2, STEAP1B, STEAP3, STIM1, STK10, STK11, STK11IP, STK17A, STK24, STK32C, STK36,
STK4, STK40, STKLD1, STMN3, STN1, STOML2, STON2, STPG1, STPG3, STRA6, STRADA, STRN, STRN3, STRN4, STT3B, STX10, STX16, STX16-NPEPL1, STX18, STX19, STXBP1, STXBP3, STXBP4, STXBP5, STXBP6,
STYXL1, STYXL2, SUCLA2, SUCLG1, SUCLG2, SUGT1, SULF2, SULT1A2, SULT1B1, SULT1E1, SULT2A1, SULT2B1, SUMF1, SUMF2, SUN2, SUN3, SUN5, SUOX, SUPT20H, SUPT3H, SUPT5H, SUPT7L, SURF4, SUSD2, SUSD3,
SUV39H2, SVBP, SWI5, SYAP1, SYBU, SYDE2, SYMPK, SYN3, SYNCRIP, SYNE1, SYNE4, SYNGAP1, SYNGR2, SYNGR4, SYNJ1, SYNJ2, SYPL1, SYS1, SYT11, SYT7, SYTL1, SZRD1, SZT2, TAB1, TAB3,
TACC2, TACO1, TACR2, TADA1, TAF11, TAF15, TAF1D, TAF2, TAF3, TAF4, TAF5L, TAF8, TAFA2, TAFA5, TAMALIN, TANGO6, TANK, TAOK1, TAOK3, TARS2, TAS1R1, TAS2R19, TASOR2, TATDN3, TBC1D1,
TBC1D10B, TBC1D13, TBC1D16, TBC1D19, TBC1D2, TBC1D22A, TBC1D30, TBC1D4, TBC1D5, TBC1D8, TBC1D8B, TBC1D9B, TBCB, TBCCD1, TBCD, TBCE, TBL1X, TBL1XR1, TBL1Y, TBP, TBPL1, TBX10, TBX2, TBX22, TBX3,
TBX6, TBXAS1, TCAF1, TCAIM, TCAP, TCEA2, TCEAL8, TCERG1, TCF12, TCF19, TCF25, TCF3, TCF7, TCF7L2, TCIM, TCIRG1, TCOF1, TCP1, TCTA, TCTN3, TDP2, TDRD3, TDRD7, TEAD1, TEAD3,
TEAD4, TECPR1, TECPR2, TEDC1, TEF, TEKT1, TEN1, TENT2, TENT4B, TENT5A, TESMIN, TET1, TET3, TEX12, TEX2, TEX261, TEX30, TEX36, TEX38, TEX52, TF, TFAP2C, TFAP4, TFB1M, TFDP1,
TFDP2, TFE3, TFEC, TFF3, TFPI, TFR2, TFRC, TGFB2, TGFBI, TGFBR2, TGIF1, TGIF2, TGIF2-RAB5IF, TGM1, TGM4, TGS1, THADA, THAP4, THAP7, THBS1, THBS4, THEM6, THNSL1, THOC1, THOC2,
THOP1, THPO, THRA, THRAP3, THSD4, THSD8, THTPA, TIA1, TIE1, TIGD1, TIGD2, TIGD3, TIGD4, TIMCC, TIMM10, TIMM13, TIMM21, TIMM22, TIMM29, TIMMDC1, TIMP3, TINAG, TINAGL1, TIPARP, TIPE1,
TIPIN, TIRAP, TJP2, TJP3, TK1, TKFC, TLCD2, TLCD3B, TLCD4, TLCD4-RWDD3, TLDC2, TLE1, TLE3, TLE6, TLK1, TLN2, TLX2, TM2D1, TM4SF5, TM6SF2, TM7SF2, TM9SF1, TMBIM1, TMBIM4, TMBIM6,
TMC6, TMC7, TMC8, TMCC1, TMCC3, TMCO1, TMCO2, TMCO6, TMED2, TMED8, TMEM101, TMEM105, TMEM106B, TMEM116, TMEM117, TMEM120A, TMEM120B, TMEM121B, TMEM126A, TMEM127, TMEM134, TMEM135, TMEM139, TMEM140, TMEM141,
TMEM145, TMEM14A, TMEM14B, TMEM14C, TMEM150A, TMEM150B, TMEM150C, TMEM165, TMEM167B, TMEM168, TMEM169, TMEM175, TMEM177, TMEM179B, TMEM181, TMEM182, TMEM183A, TMEM184A, TMEM200B, TMEM201, TMEM203, TMEM204, TMEM212, TMEM218, TMEM220,
TMEM221, TMEM222, TMEM230, TMEM232, TMEM238, TMEM238L, TMEM242, TMEM245, TMEM248, TMEM25, TMEM250, TMEM254, TMEM255A, TMEM256, TMEM256-PLSCR3, TMEM259, TMEM260, TMEM263, TMEM278, TMEM37, TMEM41A, TMEM41B, TMEM43, TMEM50B, TMEM51,
TMEM52, TMEM53, TMEM54, TMEM59L, TMEM60, TMEM63A, TMEM63B, TMEM65, TMEM68, TMEM74B, TMEM79, TMEM80, TMEM82, TMEM86B, TMEM87A, TMEM87B, TMEM89, TMEM8B, TMEM91, TMEM94, TMEM98, TMEM9B, TMIGD3, TMPPE, TMPRSS11F,
TMPRSS6, TMSB10, TMT1A, TMT1B, TMUB2, TMX4, TNFAIP3, TNFRSF10B, TNFRSF10C, TNFRSF10D, TNFRSF19, TNFRSF1A, TNFRSF21, TNFRSF4, TNFSF12, TNFSF13, TNIP1, TNK2, TNP2, TNPO1, TNPO3, TNRC18, TNRC6B, TNRC6C, TNS1,
TNS2, TNS3, TOB1, TOB2, TOE1, TOGARAM1, TOM1, TOM1L2, TOMM20, TOMM20L, TOMM22, TOMM40, TOMM40L, TOMM5, TOP1, TOP1MT, TOP2A, TOP3B, TOPBP1, TOR1AIP1, TOR4A, TOX4, TP53BP2, TP53I13, TP53INP1,
TP53INP2, TP53RK, TP73, TPCN1, TPD52, TPD52L1, TPD52L2, TPM1, TPRG1L, TPRN, TPSG1, TPT1, TPX2, TRAF2, TRAF3, TRAF4, TRAF6, TRAF7, TRAJ21, TRAJ22, TRAK2, TRAM1, TRAP1, TRAPPC10, TRAPPC12,
TRAPPC2, TRAPPC2B, TRAPPC4, TRAPPC6B, TRAPPC8, TRAPPC9, TRBV4-1, TRDMT1, TRDV1, TREH, TREML1, TRGJP, TRIAP1, TRIB1, TRIB3, TRIM15, TRIM26, TRIM27, TRIM29, TRIM31, TRIM33, TRIM34, TRIM35, TRIM39, TRIM4,
TRIM40, TRIM44, TRIM47, TRIM50, TRIM56, TRIM62, TRIM69, TRIM71, TRIM8, TRIO, TRIP10, TRIP12, TRIP13, TRIP4, TRIP6, TRMT1, TRMT11, TRMT2A, TRMT61A, TRMT61B, TRNAU1AP, TRNP1, TRNT1, TRPC4AP, TRPC5,
TRPM4, TRPT1, TRPV3, TRUB1, TSC22D1, TSEN15, TSEN34, TSEN54, TSGA10, TSKU, TSLIG1, TSLIG3B, TSN, TSPAN1, TSPAN10, TSPAN31, TSPAN33, TSPAN4, TSPAN8, TSPAN9, TSPO2, TSPYL4, TSR3, TSSK6, TTC12,
TTC17, TTC21A, TTC21B, TTC23L, TTC27, TTC3, TTC31, TTC32, TTC36, TTC38, TTC4, TTC6, TTC7A, TTI1, TTI2, TTK, TTLL12, TTLL13, TTLL4, TTLL5, TTLL9, TTPAL, TTR, TTYH1, TTYH3,
TUBA1B, TUBB2A, TUBB4B, TUBE1, TUBG2, TUBGCP3, TUBGCP6, TUFM, TUFT1, TULP3, TUT7, TWF1, TWF2, TXLNA, TXLNG, TXNDC11, TXNDC17, TXNDC5, TXNIP, TXNL1, TXNRD2, TYMP, TYMS, TYW3, TYW5,
U2AF2, U2SURP, UACA, UAP1, UAP1L1, UBA2, UBA5, UBA52, UBA6, UBAP1, UBAP2, UBC, UBD, UBE2E2, UBE2F-SCLY, UBE2G2, UBE2H, UBE2J2, UBE2K, UBE2M, UBE2Q2, UBE2R2, UBE2V2, UBE3D, UBE4A,
UBE4B, UBL7, UBQLN4, UBR3, UBR4, UBTD2, UBXN1, UBXN2A, UBXN6, UCK1, UCKL1, UCP2, UCP3, UEVLD, UFD1, UFSP1, UGDH, UGGT1, UGGT2, UGT1A9, UGT2A3, UGT2B10, UGT2B11, UGT2B15, UGT2B28,
UGT2B4, UGT2B7, UHRF1, ULK2, UMPS, UNC13D, UNC45A, UNC50, UNC5CL, UNC80, UNG, UNKL, UPB1, UPF3A, UPF3B, UPK2, UPP1, UPP2, UPRT, UQCC5, UQCC6, UQCR10, UQCR11, UQCRC2, UQCRH,
UQCRQ, URB1, URB2, URGCP-MRPS24, UROC1, UROD, UROS, USH1G, USO1, USP1, USP10, USP11, USP12, USP15, USP18, USP19, USP2, USP25, USP27X, USP3, USP30, USP34, USP35, USP36, USP37,
USP39, USP4, USP40, USP42, USP43, USP46, USP48, USP49, USP5, USP54, USP8, USP9X, USPL1, UST, UTP25, UTP3, UTRN, UTS2B, UTS2R, UVSSA, VAMP2, VAMP5, VAMP8, VANGL1, VARS1,
VARS2, VASP, VAX2, VCPIP1, VDAC1, VDR, VEGFA, VEGFD, VEZF1, VGLL4, VIL1, VILL, VIRMA, VKORC1, VMA12, VMO1, VMP1, VNN1, VNN3P, VOPP1, VPS13B, VPS13C, VPS13D, VPS16, VPS18,
VPS25, VPS26C, VPS28, VPS29, VPS33A, VPS36, VPS37D, VPS4B, VPS50, VPS51, VPS52, VPS54, VPS72, VPS9D1, VRK1, VRTN, VSIG10, VSNL1, VSTM5, VTA1, VTI1B, VWA1, VWA2, VWA3B, VWA7,
VWCE, WAPL, WASF1, WASHC5, WASL, WBP1, WBP4, WDCP, WDFY1, WDFY2, WDFY3, WDHD1, WDR1, WDR11, WDR12, WDR13, WDR18, WDR20, WDR24, WDR25, WDR27, WDR31, WDR35, WDR36, WDR43,
WDR44, WDR45, WDR45B, WDR48, WDR53, WDR62, WDR81, WDR82, WDR90, WDR93, WDSUB1, WDTC1, WEE1, WFDC3, WFIKKN1, WFS1, WIPF3, WIPI1, WIZ, WNK4, WNT1, WNT16, WNT9B, WRNIP1, WSB1,
WSB2, WTAP, WTIP, WWC1, WWC2, WWP1, WWTR1, XBP1, XKR9, XPC, XPNPEP1, XPNPEP2, XPO1, XPO7, XPR1, XRCC2, XRCC5, XRN2, XRRA1, XTBD1, XXYLT1, XYLB, XYLT2, YAF2, YAP1,
YARS1, YBEY, YDJC, YEATS4, YIF1A, YIPF2, YJU2, YJU2B, YPEL5, YTHDC2, YTHDF1, YTHDF2, YWHAE, YWHAH, YWHAQ, YWHAZ, ZBED1, ZBED11, ZBED3, ZBED4, ZBED8L, ZBTB12, ZBTB14, ZBTB21, ZBTB26,
ZBTB33, ZBTB37, ZBTB38, ZBTB4, ZBTB40, ZBTB41, ZBTB46, ZBTB48, ZBTB49, ZBTB7B, ZBTB7C, ZC3H10, ZC3H12A, ZC3H12C, ZC3H12D, ZC3H14, ZC3H15, ZC3H18, ZC3H3, ZC3H4, ZC3H6, ZC3HC1, ZCCHC14, ZCCHC2, ZCCHC4,
ZCCHC7, ZCWPW1, ZDHHC18, ZDHHC4, ZDHHC8, ZDHHC9, ZEB2, ZFAND2B, ZFAND3, ZFAND5, ZFAND6, ZFAT, ZFHX2, ZFP1, ZFP14, ZFP36L2, ZFP37, ZFP91, ZFP91-CNTF, ZFPL1, ZFR, ZFYVE26, ZFYVE9, ZG16B, ZHX1,
ZHX1-C8orf76, ZHX2, ZHX3, ZIC3, ZIC4, ZKSCAN1, ZKSCAN2, ZKSCAN4, ZKSCAN7, ZMIZ1, ZMPSTE24, ZMYM2, ZMYM4, ZMYND8, ZNF101, ZNF12, ZNF134, ZNF143, ZNF146, ZNF148, ZNF165, ZNF174, ZNF18, ZNF180, ZNF181,
ZNF184, ZNF19, ZNF195, ZNF205, ZNF207, ZNF212, ZNF214, ZNF219, ZNF22, ZNF224, ZNF23, ZNF230, ZNF232, ZNF234, ZNF256, ZNF264, ZNF268, ZNF276, ZNF28, ZNF280D, ZNF281, ZNF284, ZNF287, ZNF3, ZNF318,
ZNF319, ZNF320, ZNF321P, ZNF331, ZNF337, ZNF34, ZNF350, ZNF358, ZNF367, ZNF383, ZNF384, ZNF385B, ZNF394, ZNF395, ZNF396, ZNF398, ZNF408, ZNF41, ZNF425, ZNF426, ZNF440, ZNF441, ZNF443, ZNF444, ZNF460,
ZNF461, ZNF468, ZNF473, ZNF487, ZNF490, ZNF491, ZNF496, ZNF500, ZNF503, ZNF512B, ZNF524, ZNF525, ZNF527, ZNF529, ZNF532, ZNF547, ZNF548, ZNF554, ZNF555, ZNF563, ZNF564, ZNF565, ZNF567, ZNF569, ZNF572,
ZNF575, ZNF579, ZNF585B, ZNF589, ZNF592, ZNF593, ZNF600, ZNF608, ZNF609, ZNF615, ZNF621, ZNF623, ZNF624, ZNF629, ZNF639, ZNF646, ZNF664, ZNF668, ZNF670, ZNF670-ZNF695, ZNF674, ZNF682, ZNF687, ZNF689, ZNF69,
ZNF696, ZNF7, ZNF703, ZNF704, ZNF706, ZNF707, ZNF709, ZNF71, ZNF746, ZNF747, ZNF76, ZNF764, ZNF765, ZNF768, ZNF770, ZNF775, ZNF778, ZNF780A, ZNF783, ZNF784, ZNF786, ZNF787, ZNF79, ZNF792, ZNF799,
ZNF813, ZNF816, ZNF821, ZNF827, ZNF839, ZNF852, ZNF862, ZNF878, ZNFX1, ZNHIT1, ZNHIT2, ZNHIT3, ZNRF1, ZNRF3, ZSCAN12, ZSCAN30, ZSCAN32, ZSWIM3, ZSWIM6, ZWINT, ZXDC, ZZEF1, ZZZ3
